Set: Bromodomain
Species: Saccharomyces cerevisiae
Database: YeastEnrichr library Pfam Domains 2019
Set type: genes whose proteins contain a domain or belong to a family

Genes (10):
BDF1 BDF2 GCN5 RSC1 RSC2 RSC4 RSC58 SNF2 SPT7 STH1
